ZNF675 (zinc finger protein 675)
Homo sapiens, ChEA3 tissue library, hematopoietic

Content: genes co-expressed with the factor in samples of this tissue

Co-expressed genes (300):
ZNF699 ZNF92P1Y RP11-224P11.1 TLK2 TEX21P OR5BS1 ZNF736 FAHD1 RP11-252I14.2 C16orf96 RP11-274M17.2 ARF6 MARK4 SNRPD2P1 NDUFB4P4 OFD1P3Y CTC-352P4.1 RP11-265D19.6 TBC1D32 DENND1B PAGE4 TIPE3 PRKN ZNF716 WTIP
DIRAS2 ZNF799 ZNF843 SOX4 ZNF736P10Y CTD-2542C24.3 NPFFR1 CLDN19 ZNF713 GABRG2 ZNF793 PDE4C FAAP24 CA5A CCDC198 ADAM29 USHBP1 ZNF382 PKD1L2 SHISA9 CDC5L CYP3A43 GPR83 HCAR1 TERB1
BCAS4 ZBTB8B MOGAT3 DACT3 RP1-168P16.3 OLAH FOXO1B CNKSR3 SLC7A9 SCN3B POPDC1 SLC28A2 MYO15A RERG GADL1 HAMP SSTR2 SYNPO2L PLPP2 SLC19A4P ZNF969P C2orf92 TACC2 GGT6 GJC1
MPLKIP LRRC8E FBXO27 MOBP ZNF554 ZNF737 RP11-111M22.2 DMC1 RP11-286N22.8 SERPINA10 RIMS2 DRAXIN TMEM130 TYRO3 CFAP74 SOX13 DOCK8-AS1 LRRC37A5P TTLL9 GLB1L3 PPIL3 TLCD2 RP11-128B16.5 TSPAN10 ZNF519
AC010153.3 PLA2G4C SVOP MRPS17P1 PLCD3 CYP27C1 CHST6 TNFRSF9 RBM22P2 P2RX5-TAX1BP3 HERC2P8 RP11-382D8.5 LRRC74B LASP1NB SLC16A10 SMYD4 SLC24A2 IYD AL691477.1 HERC2P5 FBLIM1 CLCN2 OPA3 HAP1 CACNA1A
TCF23 KCNJ5 ARPIN CTB-167G5.6 PCDHA5 TNNI1 TSLIG3C CYP4F8 BEND2 KCTD19 CATSPERB ADGRF1 CYP17A1 ANKS1B AC008074.1 ZFP42 WNT9B PROSER3 SAMD5 GTF2IRD1 RFTN2 GSPT2 TMPRSS13 MARVELD3 ACTR3C
BCAM KANK2 ONECUT3 LRRC36 ATP6V0D2 ADAMTS4 CCDC40 DNAL1 PLXDC1 CYB5A LRRC74BNL DNAH7 CCBE1 GALR1 OPRD1 CFAP92 AC008132.13 HINFP UGT8 C5AR2 ZNF774 OTUD7B OTUD6A KCNE4 ZSCAN4
YWHAQP5 NME6 CTC-412M14.6 SCN2B CPT1C CTD-2311M21.2 LINC03042 FITM2 MDS2 TRIM73 AC073065.3 MSMP SPATA6L SCRG1 P2RX6 CFAP251 A1BG SCIN PRR27 IZUMO2 KIR3DX1 ACBD7 SPRED3 CHST5 CTRC
ZBTB8A L2HGDH RP1-34L19.1 RILPL1 MGAT4C MAPK13 COLEC12 ZNF568 SLC52A1 ARHGEF4 SLC36A3 CIBAR1P2 CMB9-22P13.1 CEP126 MAS1 KB-1980E6.2 CDKL3 CYP2B6 GALNT9 ZNF385C UBAP1L CELP ADAMTSL3 SLC1A6 HES2
CYP1A2 SH2D3A RP11-368M16.5 CEACAM19 PPP5D1P ST8SIA1 CCDC38 DDX25 PCDHB1 RPL23AP14 SULT2A1 MYH7B KSR2 ACOT11 TMCO2 MS4A10 ARK2C FBXO48 SPIRE2 HRH4 MIR9-1HG CCDC148 CYP2B7P LRMDA RP11-492D6.3
AC110926.4 LRRC10 TMEM213 GHR LGI1 GFOD2 SDS EYS TM4SF20 ACER1 C3orf70 GPR157 CDH19 RPLP0P2 RP13-130D24.1 HSD17B2 SLC29A4 TMEM68 RP11-762H8.2 RP11-809N15.3 SDHAF4 RP11-77H9.1 SPATA17 GALNT7 SLITRK2
OAZ3 DAPK2 IHO1 BMPR1A RP11-58E21.1 TFAP4 KLB ZNF556 IQANK1 PSPN IGHVII-30-43 STRA6 DLEC1 CA6 GRM4 ESYT3 KCNJ6 SLC60A2 RP11-617J18.1 ERBB2 PRR19 DMWD HMGB1P39 LYRM7 G6PC1
